Gene list: anterior part of Int
Species: Mus musculus (genes given as human orthologs)
Database: Harmonizome dataset Allen Brain Atlas Adult Mouse Brain Tissue Gene Expression Profiles
Set type: tissue
Association: gene-tissue associations by differential expression of gene across tissues
Measurement: gene expression by in situ hybridization

High expression (807):
MOCOS, ERBIN, LOC100132146, UACA, SPRY4, NOPCHAP1, HAS1, SCNM1, NPRL3, ABCB10, CATSPER2, BRME1, VWC2, FBXO40, GPR68, PDE6H, FCGBP, DDX1, ESRRG, CPEB3, ESRRB, ACSL6, NR0B2, FMC1, TTC39B,
GPR39, TAF7L, DOK3, SMC1A, CHCHD7, SLC25A46, TRIM14, XPO4, AGTR2, ACOT13, N4BP3, MECR, ITGB1BP2, OOSP2, INO80C, ZFP62, TATDN3, SLC26A1, IL40, DNAAF19, SPOP, RIIAD1, SIRT2, MRPL34, ST8SIA1,
HCFC1R1, ANKRD22, FGF18, TIMM8A, CDK8, FGF1, TMEM184C, RAD23A, FAM91A1, PCDHGB2, FAM78A, MPC2, RHOT1, LRIF1, CHTF18, SACM1L, ARG2, PROX2, MARK1, TDRP, SIX2, ZNF585A, CABLES2, FRAT2, CHST2,
FBXO24, UNC13D, MON1A, RUVBL1, HAS3, C6orf47, NOP10, HCCS, SPATA32, OGG1, LARGE2, OR8I2, NDUFB6, NDUFB3, STK24, CABYR, GOLIM4, CHP2, PDE12, TMEM185A, SLC30A5, DIP2A, TMEM128, NUP37, ARL13A,
CEP295, CHGB, CEP43, OGDHL, GP2, DGLUCY, ADAMTS4, MAP7, SERPINA9, VGLL1, AOC2, RHOQ, SMAD7, YOD1, SLC16A8, CIMIP4, UGT8, CLCA4, PTRH1, ZCWPW2, WDR59, LRRC1, SLC36A1, LRIG2, SPATA22,
SLC10A1, APLP2, RFT1, C5orf47, CNOT11, VAX2, ABCA5, INCA1, ZFYVE9, EFCAB14, PABPC1L, ATF1, FITM2, SELENOP, CBX2, MRPS18A, PAN2, SPESP1, HECTD1, SERPINI2, INHBB, PKLR, FCMR, GLUL, PDCD10,
TEN1, ATP1A4, TPCN1, MFAP3L, PIDD1, MAD2L1BP, FNBP1, LRFN4, METTL16, OR4E2, EPM2A, ABCG1, GANC, ANKRD9, ABCC10, ATG2A, IL12RB2, WSCD1, MFAP4, NMUR1, GSX2, MOBP, TACR2, S1PR2, ERBB3,
KRT26, ENPP6, ST3GAL6, TAF12, AP5S1, TTYH2, UFM1, CLDN14, CD164L2, CCDC14, TMEM230, RHBG, FABP2, NUP214, ARMH4, IGF2R, ZFP30, PIGM, BOLA3, BANF1, CD2AP, SLC16A1, PNPLA7, IFT20, GBGT1,
ACYP2, ITGB3BP, AASDH, CNOT2, PDCD11, APOB, KANK4, EPHA2, PTGFR, BPHL, RCBTB1, MYO1D, VIPAS39, NDRG1, AKTIP, PITRM1, DOCK9, IRX3, SEC14L3, SIAE, BZW1, CCDC120, LHFPL3, VWA8, INPP5B,
CTNNBIP1, ASXL1, KLK6, MSANTD4, UBTD1, CYB561A3, FKBP7, PCDHB11, KCNG4, STMN2, CCDC126, F9, TNFSF13B, PLEKHO1, STK35, PSAT1, GTPBP8, KCNJ11, IL12B, ACADSB, FOXA2, TAF1C, BRMS1, ESRP2, MARCHF9,
GFER, S100A14, ANKS1A, STX8, GTF2B, FAM3B, TMEM234, MRM1, ELOVL5, NUDT12, MGAT3, KIFC3, CIPC, ZNF638, C8orf82, SUPV3L1, WTAP, DNAJC12, SNRNP25, ECHS1, FXN, RENBP, DDT, BLM, PYGL,
CDC42BPA, ACVRL1, NKAPL, GAL3ST1, PRKX, COL18A1, TRAF3IP3, NCAPD2, PLEKHH1, NUP88, PBX1, H2AJ, DNAJC18, SPMIP3, TDP2, JAK2, TCHP, LMTK1, KAZALD1, FOXP3, TRIM47, ZCCHC2, CROT, ACOX2, NMNAT1,
DBNDD2, FRS2, KRT12, INIP, GAS2, C20orf173, CCDC102A, CCR1, ACSL5, KLK10, RNF103, NECTIN4, KCTD9, WDR54, DMRT2, ACSL4, CFAP107, KYAT3, PARD6A, POM121L2, TMEM174, OFD1, MAP7D3, PACSIN2, SLC9A2,
FAM221B, MIGA1, AOAH, MRPL3, BPIFB2, IKBIP, RND3, ZKSCAN2, UBL3, ZNF454, NGDN, PACS2, RASGRP4, RNF146, MAG, SPIRE2, NOG, RRN3, ADPRHL1, PPP2R5B, TPRA1, TCAP, ENPEP, VEGFC, ZBTB25,
PSPC1, KCNJ10, PCYT1A, HNRNPH2, SLC38A1, MVB12A, OTC, ZDHHC3, SF3B4, MPC1, CXXC4, MMP24, KLF3, PGAP6, EXTL2, PLAA, SAXO5, GSKIP, PARM1, MAP7D1, CNTFR, COQ10A, MED20, RILP, MEDAG,
PRKAA1, CPSF1, CLDN11, CAPN2, RFTN2, GLS2, NFAT5, PLCH2, CCPG1, XAB2, TRMT13, NAT10, SELENOI, GIT2, SPACA9, OLIG2, APOL2, THNSL1, CNTN2, C3orf62, CFAP97, PRKAG1, AP1M1, YIF1A, NDUFAF5,
TRMT2B, FAM161B, BTG1, ALS2, CA2, NSL1, HMBOX1, ZNF8, RP1L1, PIGX, TREML2, BCAN, ZFP91, DDO, TRNP1, PITPNM1, ERICH1, MGAT5, TRIM45, MARVELD3, STARD9, CDS1, EXPH5, GLTPD2, KLF11,
LAMTOR3, RBAK, TOMM40L, GBF1, PCDHGB5, DNMBP, NAA30, KCNC1, DPYSL3, KCNK13, ETFRF1, POFUT2, PVALB, DDA1, RNF19A, PRMT3, HEATR5B, MTRFR, SLC38A9, KIAA1614, LRRC20, INPP5E, RARS2, CLTB, KNDC1,
SLC6A17, PRDX5, NIPAL1, CDK6, SOX10, RINT1, ZNF397, PMP22, CGRRF1, ZFP36L2, S100B, BEST1, MMP20, MOG, INTS15, APOO, ICE2, TAMM41, RCCD1, ARHGEF39, THOC1, OLFM4, LOC101928991, THOC7, IL17RE,
NRSN1, DCUN1D1, TCHHL1, SKIC2, COXFA4L2, PDCD2, ADIPOR2, VPS33B, PEDS1, MUC5B, TTLL5, PYGO1, NABP1, ANKRD34B, HSD17B1, CERK, PDHX, SNX27, DIDO1, ANKRD53, ERC1, GCAT, TRIM17, TFEB, HIGD1B,
HACD1, ASPH, KCNK10, NUP210L, ZNF219, SAXO6, PC, TCEANC2, NR6A1, B3GNT5, PPIG, NDUFB2, CACNG7, B3GNT4, ACOT2, NXPH4, SCO1, MAP2K6, ST3GAL2, ARFIP1, PPP2R2D, PHLDB1, PCYOX1L, DARS1, GSPT1,
CAD, KRTAP13-2, RPS6KA1, MTCL1, WWOX, PLAT, HHATL, TXN, QRSL1, CES4A, DELE1, FUNDC2, TSLIG1, NOL8, CCL20, BTBD2, ORAI3, GSN, RAB38, CDH15, DPF3, MPZL1, ACTRT2, ANKMY1, GPR18,
LIPI, HEY2, ADGRA3, ADAP2, CRYAB, IFNGR1, GLUD1, LRRC59, CYP4A11, CHN2, TM2D1, SPRY3, PGM3, SHROOM4, PFKFB2, COG7, PRRT3, IQSEC3, CWF19L2, RBPJ, DTNA, PHPT1, PPP1R14B, ANAPC11, MYADML2,
HOXA5, ACSS2, FGF12, TSEN54, KIF6, APOBEC2, IQSEC1, PAXBP1, ZNF787, THSD7A, CDK12, NCBP1, ANO10, ZYX, PLAAT1, ST8SIA5, ZKSCAN8, TTF2, FRMD5, TREH, ADSS1, CSAD, SAT1, PFKFB3, PSME3,
SHB, GARIN2, JPT2, MPP3, DUSP5, ABHD3, CDIN1, COG6, NDUFS6, TMEM26, PLEKHG6, GOLPH3, MADD, PIP4P2, MAGEA10, PRRG2, CCDC186, DHRS13, CCNI, CKAP5, PHACTR4, MPP7, CLIC3, ANXA6, ST8SIA2,
ZUP1, PUS7L, MAX, APPL2, PSTPIP2, PAGR1, ACTR6, ALG1, PIP4K2A, C1orf116, PROCR, WDR36, INSR, TGFBRAP1, PDGFB, DMRTC2, TSFM, FAM107A, SLC10A6, AP5Z1, TTC23, SLC25A27, PLP1, LYPD4, RIMS1,
THEM6, RNF19B, OR51B6, ZMIZ1, CRHR1, GPR107, MYSM1, SLC12A2, PCGF3, DHRS1, NDE1, CFAP263, SUGT1, NREP, ATP5F1C, SMG1, COX5A, SH2B1, CFAP96, LTB, RPF1, INTS2, GNPDA1, CHPF, WASF3,
PEX10, CCDC85B, TULP1, GRSF1, PLA2G2D, ADGRG7, C18orf32, EIF1B, RASSF8, ELP6, S100A16, ZNF354C, RSL1D1, FBXL15, ALPK2, RGS13, ZNF317, GJD2, HMGXB4, NEUROG2, ZIK1, PROSER1, WDR44, PNPLA3, NAXE,
FSTL1, GPR119, PXN, KCNT1, KLC4, SERPINB1, SAFB2, IFNB1, PTCHD4, HSDL1, COIL, TMEM202, MOB1B, MTCH2, FADS6, THAP12, POGK, STK17B, TMEM267, IPO7, PLCB4, IRAG2, OARD1, SLC30A4, KLHL38,
PHACTR3, SUN5, SPP1, PCGF5, MANEA, ITGB1BP1, RPGRIP1L, EHD3, ACSM3, SRGAP2, GPR45, WARS1, CHD7, TAF4B, MAPK14, SPR, PRMT9, FBXL9P, ARFGEF1, CBLN3, HSD17B12, DGAT1, PID1, RRAGB, CBLL1,
NEUROD1, YTHDF3, ERH, ASPRV1, TRABD, SLC60A2, ATN1, CKM, SAMD10, ATXN7, HOXD3, SCRN2, TMEM41A, UBE4A, LYPLA1, CHIT1, PPDPF, B3GALNT2, WDFY2, VGLL3, MMEL1, PPP1R18, EIF5A2, ZBTB37, H4C16,
PLEKHA8, AZIN2, ZBTB26, INPP5J, GLP2R, COMMD9, SOCS4, ATAD2B, DNPEP, NELFB, TBC1D9, PCED1A, CYTH1, ITPRID1, FER1L5, TNNI2, ITGB4, FAAP20, TRNAU1AP, CARD9, RABEP1, SLC25A33, LRRC10B, MRPS10, FASTKD2,
MRPL16, NDUFA3, CEP295NL, CBLIF, LIFR, PPP3CC, SLC25A13

Low expression (659):
TGFB1I1 CASD1 VPS11 FOSL2 RLBP1 IL36R ARL6 HSF2 EGR1 BDNF VKORC1 CALHM5 TRPC4 MTMR10 PTH2R TLR9 RSU1 A4GALT AP2A2 C9orf43 EIF4ENIF1 ANO2 S100A10 LRATD1 P2RY12
SINHCAF KIF15 CNTN5 NADSYN1 CD300LD PRG2 EYA2 OTULINL CERS5 TNFSF13 GNG2 RCC1L AHRR CDH11 SRMS RFC3 CLEC18B SLC8A1 ZMYM3 DKK3 C1S CACNA1E STX1A GRM7 ATF7
PCDH18 TWIST2 KCNA5 B3GALNT1 TIMP2 KEL DISP3 SCN3B NPY1R FANCL CISH CNTN4 CDH13 SLC44A3 ADCY6 ATG9B FNDC3A PDE4B NME3 CADM1 TMEM176B FMO1 FBXL16 RCN1 CXADR
SHISA9 PDGFD ARHGDIA PLAC1 AWAT2 CNMD GALNT14 NCK2 DCAF7 CHMP6 MIOS ABCB7 ARHGAP4 MYCBPAP IGSF1 ACP2 TMEM45B LRRC45 RNASE2 ILKAP PARVG CD19 MEI4 DPF1 NTSR1
SSPN RASGRP2 RXFP3 HMBS INPPL1 VPS54 BRINP3 SENP7 KCNK2 SLC23A1 FCGR2B RNF186 CHUK MYOCD TENT2 ZNRF1 PYGM WDR74 IFT27 LMAN2L EPCAM PRKAR2B BIK HTR1A HNMT
ALDOB PDE1A RPL3L PCDHA1 LRRC10 USP19 GABRA2 TLR2 PLEKHM1 SLC22A13 NPY NEK8 TRPV1 SLPI MAP1S PCDHA9 SREBF2 SLTM TSEN34 NPAS1 NECTIN3 PABPN1 RALBP1 MBL2 GPR85
ATP2B1 ERP27 PSME1 REC114 PRKACB PRRC2B SYNPR HTR2A HNRNPD DMTF1 EEF1B2 TTC14 DNAJC5G NPFF PTPRN S100A6 ADORA3 ERP44 SNAI3 LRATD2 CIAO3 ERC2 EGFL7 CCN3 CD163
GALNTL6 PPIH CNGA4 ADAMTS15 ARF3 CDC14B CRH CWH43 GPRASP3 LCA5 UTP4 OR4M1 ACTN1 PPP1R14C FOXL1 ATOH8 TRIM27 TRAK2 CCDC83 AARSD1 DDX39B BSPRY SFT2D2 CLEC4G ALDH3B1
FERMT2 FBXL6 REST PPP1R1A CHRNA2 CAMK2A CD180 PTRH2 AVPR1A F2RL2 CYP3A5 PDLIM7 MR1 DGKB MCFD2 TRIM21 SUSD2 FAH TMOD3 SEMA5A IL1RAPL1 PGRMC1 HPRT1 THUMPD1 COL25A1
BLOC1S4 LRFN5 DMWD ASIC2 SLC14A2 CLDN1 CCDC15 LCTL CHAC1 TMLHE GPR153 BCL3 CCNE2 ZNF593 MED1 CIMAP1A UNC13A USP12 LHFPL2 CHSY1 MMP16 PRPS1L1 IFITM3 PLEK2 UBE2K
BRD3 FBLIM1 C2 BTBD16 COMMD10 OPRM1 ANXA2 SUPT6H WSB1 CDRT4 KCTD4 XRCC3 FXYD7 CBX5 SRSF3 NECAB2 GP1BB NUP58 FCER1G PER1 AMPD3 SFRP4 CPNE5 SLC26A8 PCDHGA11
PPP6C ACBD4 GSTO2 CDKN2C SRSF2 SH3PXD2B CNN2 BCL11A VGF CDC14A UHRF1 PSMB8 KCNQ3 GPI LMNA WFDC9 OR51D1 LYPD1 MED7 MSR1 ITM2C PTP4A3 HPCA ASB15 FANCB
POLD2 NUCB2 ARPC3 RPS27L PMS1 USP11 DNAH9 GFRA3 RAB3B CHRM1 USHBP1 PAXX ZDHHC2 LAT2 RBP4 LRRC42 SBF2 RNF144A SYN2 MBOAT7 SNCA C12orf57 CHRM4 TRA2B SAG
UBE2T YY1 SMURF1 LSM12 ASTN1 TCTN3 CBLN2 CPNE4 MTIF2 COPZ1 SLC25A32 CHMP2A UGGT2 MOSPD3 PTPRH GABRA4 ZDBF2 ATP1B4 THBS3 SPRED3 SEC61B STARD13 GNB2 SMPDL3A SLC30A1
VWA5A IFT56 CA3 KAT8 LY6H EDN2 SYT16 ARHGAP19 TMEM50A FHL5 PTGS1 ANPEP PCDHA3 RPL30 TNFRSF19 NECTIN2 PPP1R9A HOOK1 PITPNM2 LPL GPR19 USP21 POLR1G RYBP RNASET2
ZNF263 GPC3 CRYL1 PTPRK SPACA3 KAT7 EPB41L4B LINGO2 CST7 HERC1 VDR SIDT1 FOXA1 ASB4 NIN CAPN6 N4BP1 TEX36 RPS25 MSLN ARNT KDM5A FREM2 IFT74 CCDC182
GTF3A GPX3 CLSPN KDF1 LSM6 ANXA13 SLC35F5 ZNF250 RMDN1 TUT1 NT5DC1 SPCS2 HYCC1 DLX6 PTPRO DDOST SMAD5 GPER1 MTARC2 MPZL2 HLA-DQA1 ZDHHC23 MTNAP1 PCDHGA12 GRK4
KRT17 DAPK1 PAMR1 ANKRD39 HGFAC PFDN5 CDC25C ZMYM5 DSG4 GNG12 CMTR1 UTP18 RBBP9 MAP2K4 SLC50A1 CTTNBP2NL NR4A1 CNTNAP3 MSL3 FUCA2 AFF4 RAD54L LTF SAMD4B MBD3L1
IRGC MALL DBR1 MORN2 CD1D LRPAP1 PPP1CA OR13C8 SPAG11B EIF3H CRTAC1 FAM53A ENTPD1 RDH10 CHSY3 NXPH1 ASNSD1 RAB9A VAV1 RNF151 PAK3 ICA1L RFC1 MAK MANSC4
SAMSN1 SPMAP2 LMLN CARTPT BORCS5 CLRN3 PTPN1 F10 TLE2 EXD2 ARF6 DYNLL1 PLGRKT SUB1 VSIR MYO1B WIF1 PELI1 KEAP1 IST1 FOXJ2 LGALS12 CRYZ BCL11B LRP6
TRMT11 IFRD2 MICU2 ATP6AP1 SEMA3D ZNF341 TRIM44 RHBDF1 GEMIN5 B3GNT1 PCDHA5 KCNQ5 CETN3 PLD3 MEGF6 ARNT2 LZTFL1 TIPE3 CAPZA3 NDC1 UTP15 GABPA CAPN13 PRELID1 CPLANE1
IHO1 C19orf53 DHX30 MTHFR KCNH3 PJA1 CLVS2 CACNA2D1 MGAT5B ARPC1B CRELD2 C3AR1 HNRNPAB KIAA0319 CCDC117 TMEM138 ITGA11 SLC29A1 PLPP2 TMEM53 VCL RGS11 ZAP70 ZMYND15 NCOA5
DNAJC17 NRP1 NEDD9 LSM10 RHBDD2 ADH7 CHAC2 NCAPG METTL18 S100PBP FBXO45 PPARA NECAB1 GRIK1 MRPL50 L1CAM RORB COL24A1 TMEM9 NHERF4 RFX3 TP53BP1 PCDHA11 CYP4F22 ADCY7
SETD1A MUC15 LZTS3 MUSTN1 LYPD3 MYO3B DPAGT1 RPAP3 TMPRSS7 TMED3 TRUB2 DERA CRNKL1 TMEM160 FBXO25 SNX3 C1QTNF6 SAA2-SAA4 CREBZF TRIM39 CAPSL PQBP1 TMEM33 PEX12 SGCE
SSR2 LRRC25 TTC7A TMEM79 CNIH3 GAP43 DDIT4L SELP KLK9 PEG10 PCDHA12 ABI2 FGF4 GPR26 MTERF4 OSBPL3 GFPT2 MARVELD1 AP3M2 TMEM248 GRAMD1A CNTN1 SLC22A17 PARD6B OLFM2
SGSM2 SARAF SELENOV CTXN2 DONSON SOCS2 TRHR AURKA PSD CA8 EVC GJB4 KCNJ2 ZC2HC1B C11orf24 HYAL1 CASP2 NPR3 BNC1 CD83 SNCAIP KIAA0753 SNU13 ANKRD6 PRICKLE2
CHIA GALNS ANKRD10 TRANK1 TXNDC17 GADL1 PHC3 TOE1 ZFYVE16
